Compound: PGF1α
Species: Homo sapiens
Database: DGIdb

Targets (4):
- CATSPER1 (cation channel sperm associated 1): activator; GuideToPharmacology
- CATSPER2 (cation channel sperm associated 2): activator; GuideToPharmacology
- CATSPER3 (cation channel sperm associated 3): activator; GuideToPharmacology
- CATSPER4 (cation channel sperm associated 4): activator; GuideToPharmacology
